# Muscular dystrophy

Organism: Homo sapiens
Source: Enrichr library Rare Diseases AutoRIF ARCHS4 Predictions
Set type: genes associated with a disease
Resource: https://amp.pharm.mssm.edu/geneshot/

Genes (200):
MYBPC1, UNC45B, PYGM, PPP1R3C, JPH2, SMCO1, ENO3, XIRP1, ADSS1, HSPB7, MYL11, MYADML2, ITGA7, CKM, MYOT, KLHL40, CACNG1, CACNA1S, TMEM52, OGDH, NEXN, TNNT3, FBP2, MYL3, PRKACA,
USP13, TNNI1, CAVIN4, VGLL2, MYOM3, CASQ2, MYO18A, SNTA1, SYNPO2L, PACSIN3, MYPN, NFE2L1, LRP1, TNNT1, PPP1R3A, YBX3, HJV, SGCA, ASB10, PRKAG3, LRRC2, KLHL31, CH17-472G23.4, CSRP3, LDHD,
SH3BGR, DES, CFL2, SYNM, ABRA, CMYA5, SRL, ATP2A2, RHOQ, SLC41A1, MYOM2, HSPB3, MAST2, SLN, ZBTB47, LDB3, SAMD4A, PTP4A3, SRPK3, MYOM1, C10orf71, LMOD2, RPL3L, CKMT2, TNS1,
SVIL, FLII, ASB2, MYL1, MYF6, GYS1, CAND2, PGAM2, CLIC5, RBM24, COQ8A, LRRC39, BIN1, SMPX, SEMA6C, RYR1, HHATL, STAC3, TNNC2, MYBPC2, TTN, FXYD1, SMTNL1, STYXL2, NRAP,
DNASE1L1, LMCD1, TACC2, RPL7P3, MYO18B, SLC25A4, TRDN, PDE4DIP, TNNI2, PERM1, KANK2, ASB5, XIRP2, MYH7, PLPP7, STBD1, LAMB2, GPD1L, ACTN2, MYOZ2, TCEA3, SMTN, SYNPO, KIF13A, OBSCN,
FHL1, MYO1C, TXLNB, ANKRD23, EHBP1L1, MYH1, KLHL41, SETD7, CORO6, KLHL38, MYOZ1, KCNJ12, SMYD1, UCP3, SGCG, ANKRD2, NEB, TNNC1, TMOD4, DUSP13B, HSPB6, MYH2, SHISA4, DHRS7C, PROB1,
KIF1C, FITM1, PPDPFL, LRRC14B, SCN4A, TRIM54, EFEMP2, CA3, RP11-766F14.2, DCAF6, SLC12A4, PDLIM3, PFKM, CALML6, H6PD, SPEG, FBXO40, AMPD1, MFN2, HSPB8, ALPK3, HSPB2-C11orf52, NT5C1A, AGL, MB,
HRC, MYLK2, ACTA1, TPM2, WI2-1896O14.1, PGM1, PFKFB1, SYPL2, FYCO1, GPC1, ATP2A1, TRIP10, CASQ1, MAP4, ACTN3, SMTNL2, TCAP, OPTN, ADPRHL1, PEBP4, AC013461.1, APOBEC2, FHL3, COX6A2, TMEM38A
